Set: BCL3 23251550 ChIP-Seq MUSCLE Mouse
Species: Mus musculus
Database: Enrichr library ChEA 2022
Study: PMID:23251550
Set type: target genes near binding peaks of a transcription factor in ChIP experiments
Resource: https://maayanlab.cloud/chea3/

Genes (725):
Aagab Aatf Abra Abtb1 Acbd3 Acin1 Actr10 Actr6 Acyp2 Adam17 Adam7 Adamts6 Adck1 Aftph Akap10 Akap8 Akt1s1 Alas1 Aldoa Amd1 Anapc13 Angel1 Angel2 Ank3 Ankrd16
Ankrd39 Anxa5 Anxa7 Apc Apex1 Apip Apoa5 Por Arhgap12 Arhgdia Arih2 Arl15 Arl5c Arpc4 Arrb1 Asph Aspm Ate1 Atf7 Atg3 Atp2a1 Atp6v0d1 Atxn7l2 B3galt4 B3gat3
Bag5 Bahcc1 Banf1 Bcat2 Bcl10 Bcl2l13 Bend3 Blzf1 Bola1 Bpgm Bsdc1 C2cd2 Cacng2 Calcrl Cand1 Canx Carhsp1 Ccar1 Ccdc126 Cd164 Cd244a Cd47 Cd8a Cdadc1 Cdan1
Cdk10 Cdk5r1 Cdk5rap1 Cdkl3 Cdkn1b Cdkn3 Cebpa Cenpl Cep135 Cep63 Cetn3 Cherp Cimap1d Cirbp Cisd3 Clcc1 Clk1 Clns1a Clpp Clstn3 Cmtm3 Cnbp Cnn2 Cnot8 Cnpy3
Cops5 Coq10a Coq10b Coro6 Cox16 Cox18 Cox5a Cpsf1 Crip1 Cript Crtc2 Csde1 Cspp1 Csrp1 Ctdp1 Ctnna3 Cul2 Cul4a Cul7 Cux1 Cwf19l2 Cxcl1 Cxxc5 D2hgdh Dab2
Dalrd3 Dars2 Dazap1 Dbp Dcaf6 Dcbld2 Dck Ddhd2 Ddost Ddx17 Ddx54 Degs1 Derl3 Dgat2 Dhodh Dhx32 Dio1 Dap3 Dlgap4 Dlx6 Dnajb5 Dnajc27 Dnajc7 Dnajc8 Dnase1l1
Dnmbp Dnpep Dnttip2 Dpf2 Dpy19l4 Drc8 Dtwd2 Dtymk Dusp3 Dusp4 Dyrk1b Ech1 Eef2 Eif1ad Eif2ak3 Eif2b4 Eif3f Eif3k Eif4a1 Eif4b Elmo3 Eme2 Ercc1 Ercc3 Ergic3
Erp29 Erp44 Esco1 Esf1 Esyt2 Ets2 Etv3 Evx2 Exosc9 Eya3 Fabp5 Fahd1 Fam162a Fam53b Fancm Fank1 Farsa Fau Fbxl15 Fbxo22 Fbxo24 Fbxo6 Fbxw9 Fcho2 Fes
Fhod1 Fis1 Fkbp3 Fosl2 Foxo1 Foxo3 Foxo6 Foxp3 Foxred1 Fth1 Ftsj3 Fus Gabpa Gabpb2 Gas1 Gbe1 Gcat Gcc2 Gdf1 Gdf7 Gemin4 Ghitm Gigyf2 Gjb6 Glg1
Glyr1 Cycs Gng2 Gpbp1l1 Gpn2 Gpr119 Gpr135 Gpr146 Gpr19 Gpsm3 Gspt1 Gstt2 Gtf2f1 Gtf2h1 Hagh Haus6 Hcn2 Heatr3 Hebp1 Hic2 Hinfp Hjurp Hk2 Hlcs Hnrnpc
Hnrnpk Hnrnpl Hnrnpul2 Hoxa5 Hoxa7 Hps5 Hr Hsbp1 Hspa2 Hspa5 Hspa9 Hspbp1 Hsph1 Icam5 Idh1 Idh3b Idh3g Ifrd2 Igsf9 Ilf2 Ing1 Ing5 Ints5 Ints6 Invs
Ipo13 Ippk Iqch Isca1 Iscu Itch Itfg2 Itgb1 Itln1 Itm2b Jrk Jtb Jund Kcnh4 Kctd15 Kctd21 Kdm1b Kdm3a Kif11 Kif5b Sco1 Klc4 Klf7 Klhl26 Kpnb1
Krt32 L2hgdh Lamc1 Laptm4a Lbr Lcmt1 Lcmt2 Letm2 Lime1 Lipa Lman2 Lpxn Lrch4 Lrrc27 Lrrc59 Lrrc61 Lrrc8a Lrrfip1 Lrrn3 Lsm14a Lsm14b Lsm7 Ltbr Luc7l2 Ly6g6f
Lypla2 Lysmd1 Map1lc3b Map3k3 Map4k1 Mapda Mapkapk5 Marcks Mat2a Max Mbd3 Mbd5 Mccc2 Mcm3ap Mcts2 Mdc1 Mecr Med29 Mef2d Mfsd11 Mfsd2b Mitd1 Mnd1 Mnt Morc3
Mphosph9 Mpv17 Mrm1 Mrpl11 Mrpl17 Mrpl2 Mrpl30 Mrpl49 Mrpl55 Mrps18a Mrps18b Mrps27 Psap Mtf1 Mtmr10 Mtmr14 Mtmr4 Mttp Myd88 Myom2 Myoz1 Nae1 Nanog Napa Ncapd3
Ncbp1 Ncoa3 Ncs1 Drg1 Ndst2 Ndufa13 Ndufaf3 Ndufb10 Ndufb2 Ndufb5 Negr1 Nek9 Nfic Nfkbia Nfx1 Nhej1 Nkain3 Nkiras2 Nkx6-3 Nme3 Nme7 Npm1 Nprl3 Nrip2 Nsun5
Nucleolin Nudt18 Nufip2 Nup107 Nup214 Nup43 Nwd1 Ociad1 Ogg1 Oplah Id3 Orc4 Osgep Otub1 Otud7b Paf1 Pafah1b2 Palmd Pank2 Pcdh17 Pcf11 Pcgf3 Pcid2 Pcmt1 Pcna
Pcnp Pdcd11 Pdf Pdhx Pdk2 Pelo Per1 Pfkl Pgam2 Pgap3 Pigf Phf13 Phka1 Pias4 Pigp Pim1 Pim3 Pitpna Pla2g6 Pld2 Plk2 Plk5 Pnpla8 Pnrc1 Polg
Polr3f Pou2f1 Ppm1g Ppp1cb Ppp1r10 Ppp1r12a Ppp1r12b Ppp1r15b Ppt1 Praf2 Prdx5 Prelid1 Prmt1 Procr Psd Psen1 Psmb7 Psmc1 Psmc4 Psmc5 Ptch1 Ptgr2 Ptma Ptms Ptp4a3
Ptpn21 Ptpru Pura Pygm Rab10 Rab24 Rab3gap2 Rab43 Rad18 Ralb Rap2b Rapgef3 Rasa1 Rasgrp2 Rasgrp3 Rassf1 Rb1 Rbm15 Rbm22 Rbm38 Rbm39 Rbm4 Rc3h1 Rchy1 Rfxap
Rgl2 Rhbdl1 Rhebl1 Rhot1 Rlim Rmi1 Rnf13 Rnf135 Rnf14 Rnf168 Rnf25 Rnf44 Rorc Rph3a Rpl17 Rpl18a Rpl22l1 Rpl3l Rpl41 Rpl5 Rpl8 Rps21 Rps5 Rps8 Rrm2b
Rrp15 Rsad1 Rwdd1 S100a4 Samd7 Sart1 Sart3 Scarb2 Scly Scnm1 Scx Sdc4 Sec23ip Sec24a Sec24c Secisbp2 Sel1l Sema4a Serf2 Setd1a Sgk3 Sh2b3 Sh2d4b Shoc2 Six5
Slc25a29 Slc25a33 Slc25a4 Slc25a47 Slc35a5 Slc35b1 Slc45a4 Slc4a10 Slc4a5 Slc5a6 Slc6a6 Slc9a5 Smarcc2 Smarcd2 Smarce1 Smg6 Smg7 Smndc1 Smtnl2 Snrnp27 Snrpd3 Snta1 Snx1 Snx14 Snx15
Snx17 Snx21 Snx3 Socs4 Sod1 Sos1 Sp3 Spcs2 Spen Spred1 Spry2 Spsb1 Spsb2 Srr Srrt Srsf1 Srsf2 Srsf7 Ssbp4 Ssr2 Ssr3 Ssr4 Ssu72 St3gal1 Stam2
Stim2 Stk11 Stk32c Stk35 Stk36 Stradb Stub1 Sugt1 Sumf2 Synrg Tada3 Taf13 Tal1 Tbc1d15 Tbc1d17 Tbrg4 Tbx6 Tcf7l2 Tef Tgfbrap1 Thap6 Thbd Them4 Thnsl2 Thrb
Timm17a Tm7sf2 Tm9sf4 Tmc3 Tmco6 Tmem115 Tmem116 Tmem179b Tmem184b Tmem213 Tmem216 Tmem38a Tmem39a Tmem44 Tmem69 Tmem88 Tmem9 Tmprss6 Tmtc1 Tnnt3 Tnpo1 Tnpo3 Tnrc6a Tomt Tor1aip1
Tor1aip2 Tpmt Tpp2 Trak2 Trappc9 Trim33 Trim35 Trim41 Trim63 Trmt112 Trpm8 Tsga10 Tspyl2 Tssc4 Tssk3 Tssk6 Tstd2 Ttc3 Ttc32 Ttc9c Ttll3 Tubgcp6 Txlna Txnip Txnl4a
Ubb Ube2b Ubn1 Ubr1 Uchl1 Uckl1 Ucp3 Ufc1 Ufsp1 Ugp2 Ugt1a1 Ulk1 Uqcr11 Uroc1 Usp19 Usp22 Usp8 Uspl1 Uts2r Vcpip1 Vegfa Vps26b Vsx2 Wasl Wdhd1
Wdr27 Wdr76 Whamm Xpnpep1 Xrra1 Ywhae Ywhag Yy1 Zbtb33 Zbtb37 Zbtb45 Zbtb7b Zbtb9 Zc3h10 Zc3h6 Zcchc14 Zcchc7 Zer1 Zfp1 Zfp91 Zg16 Zmiz1 Sp2 Zscan12 Zswim6
